Relations of Homo sapiens MAGEA2B in curated interaction databases, through Pathway Commons

MAGEA2B interacts with ACSM1 (IntAct/BioGRID) [PMID 32296183]; AFG3L2 (BioGRID) [PMID 33961781]; AHCYL1 (IntAct) [PMID 32814053]; ANKRD45 (IntAct/BioGRID) [PMID 25416956, 32296183]; AR (BioGRID) [PMID 32814769]; ATP6V1C2 (BioGRID) [PMID 26496610]; BEX1 (IntAct/BioGRID) [PMID 32296183]; BEX2 (IntAct/BioGRID) [PMID 32296183]; CALR (IntAct) [PMID 32814053]; CCDC185 (IntAct/BioGRID) [PMID 32296183]; CDH1 (IntAct) [PMID 32814053]; CDK5R1 (IntAct) [PMID 32814053]; CEP57 (IntAct/BioGRID) [PMID 21516116, 25416956, 32296183]; CEP57L1 (BioGRID) [PMID 25416956]; COQ4 (IntAct/BioGRID) [PMID 32296183]; COX7C (IntAct/BioGRID) [PMID 32296183]; DLST (IntAct) [PMID 32814053]; DYNLRB1 (IntAct/BioGRID) [PMID 32296183]; GZMH (BioGRID) [PMID 33961781]; HDAC3 (IntAct/DIP/BioGRID) [PMID 16847267]; KRT8P12 (BioGRID) [PMID 25416956]; LAGE3 (BioGRID) [PMID 33961781]; MAGEA3 (BioGRID) [PMID 33961781]; MBD3 (IntAct/BioGRID) [PMID 32296183]; MDM2 (BioGRID) [PMID 26001071].
MAGEA2B interacts with NDUFV2 (IntAct) [PMID 32814053]; NEK7 (IntAct) [PMID 32814053]; NTAQ1 (IntAct/BioGRID) [PMID 32296183]; P4HA3 (IntAct/BioGRID) [PMID 25416956, 31515488, 32296183]; PHKG2 (IntAct/BioGRID) [PMID 32296183]; PML (BioGRID) [PMID 22117195]; POLL (IntAct/BioGRID) [PMID 32296183]; PSMC1 (IntAct/BioGRID) [PMID 32296183]; SEPTIN5 (IntAct/BioGRID) [PMID 24722188, 32296183]; SMARCD1 (IntAct/BioGRID) [PMID 32296183]; TNIP3 (IntAct/BioGRID) [PMID 32296183]; TP53 (IntAct/DIP/BioGRID) [PMID 16847267, 20864041, 26468294]; TP73 (IntAct/DIP) [PMID 16847267]; TRIM28 (IntAct/BioGRID) [PMID 20864041]; TRIM31 (BioGRID) [PMID 25416956]; TUBB (BioGRID) [PMID 21516116, 25416956]; UBA1 (IntAct) [PMID 20864041]; UBC (IntAct) [PMID 20864041]; UBE2H (IntAct) [PMID 20864041]; ZNF655 (BioGRID) [PMID 25416956].